Organism: Homo sapiens
Source: Enrichr library GO Biological Process 2026
Set type: genes annotated to a Gene Ontology biological process
Resource: http://www.geneontology.org/

Genes (66):
AGO1, AGO2, AGO3, AGO4, ALKBH5, CELF1, CNOT1, CNOT6, CNOT7, CNOT8, CPEB3, DCP1A, DCP1B, DCP2, DCPS, DDX6, DHX36, DIS3, DIS3L2, DND1, EDC3, EDC4, FTO, FXR1, FXR2,
GIGYF2, KHNYN, KHSRP, METTL14, METTL16, METTL3, MEX3D, MOV10, NANOS1, NANOS2, NANOS3, NT5C3B, NYNRIN, PABPN1L, PDE12, PLEKHN1, PUM1, PUM2, RBM24, RC3H1, RC3H2, RIDA, ROCK1, ROCK2, TARDBP,
TRIM71, TUT1, TUT4, TUT7, UPF1, XRN1, YTHDF1, YTHDF2, YTHDF3, ZC3H12A, ZC3H12B, ZC3H12C, ZC3H12D, ZFP36, ZFP36L1, ZFP36L2

Gene set: MRNA Destabilization (GO:0061157)
